aryl-alcohol dehydrogenase (NADP+) activity
Sus scrofa, Gene Ontology annotations

Catalysis of the reaction: an aromatic alcohol + NADP+ = an aromatic aldehyde + NADPH.

Identifier: GO:0047681
Parent terms: is a oxidoreductase activity, acting on the CH-OH group of donors, NAD or NADP as acceptor
Aspect: molecular function
Evidence codes: IEA electronic annotation

Genes annotated directly (2):
- AKR1A1 (aldo-keto reductase family 1 member A1): enables, IEA
- AKR1B1 (aldo-keto reductase family 1 member B): enables, IEA
